Gene set: CA8
Species: Homo sapiens
Database: Enrichr library BioPlex 2017
Set type: proteins that physically interact with the named protein or belong to its complex
Resource: http://bioplex.hms.harvard.edu/

Genes (20):
- AHSG (alpha 2-HS glycoprotein)
- ALB (albumin)
- C3 (complement C3)
- CDSN (corneodesmosin)
- CST6 (cystatin E/M)
- ECM1 (extracellular matrix protein 1)
- FGG (fibrinogen gamma chain)
- IGHG1 (immunoglobulin heavy constant gamma 1 (G1m marker))
- IGHG2 (immunoglobulin heavy constant gamma 2 (G2m marker))
- IGHG3 (immunoglobulin heavy constant gamma 3 (G3m marker))
- IGKC (immunoglobulin kappa constant)
- IGLL5 (immunoglobulin lambda like polypeptide 5)
- ITPR1 (inositol 1,4,5-trisphosphate receptor type 1)
- ITPR2 (inositol 1,4,5-trisphosphate receptor type 2)
- KLK7 (kallikrein related peptidase 7)
- POF1B (POF1B actin binding protein)
- S100A7 (S100 calcium binding protein A7)
- SERPINA1 (serpin family A member 1)
- SERPINB2 (serpin family B member 2)
- TF (transferrin)
